Organism: Candida albicans SC5314
Source: Gene Ontology annotations
Aspect: molecular function
Evidence codes: IBA biological aspect of ancestor; IDA direct assay; IEA electronic annotation; IMP mutant phenotype; ISS sequence or structural similarity

Genes annotated directly (10):
- NAG6 (dynamin-like GTPase): enables, ISS PMID:12076781
- ARF1 (Arf1p): enables, IEA; ISS PMID:1544569; IBA
- RHO1 (Rho family GTPase): enables, IDA PMID:15302826; IEA; IBA
- SAR1 (Arf family GTPase): enables, IDA PMID:11921090; IEA
- CDC42 (Rho family GTPase): enables, IDA PMID:16467473; IEA; ISS PMID:9229333; IBA
- GSP1 (Ran GTPase): enables, IDA PMID:10854789; IEA
- CRL1 (Rho family GTPase): enables, IEA; ISS PMID:1409649; IBA
- SUP35 (translation termination factor GTPase eRF3): enables, IEA; ISS PMID:11932450
- ARL1 (Arf family GTPase): enables, IMP PMID:28192532; IEA; IBA
- RAC1 (Rho family GTPase): enables, IDA PMID:16467473; IEA; IBA

Genes annotated directly: enables, IEA (42):
- ADE12 (adenylosuccinate synthase)
- CAALFM_C109810WA (uncharacterized protein)
- CAALFM_C111560CA (uncharacterized protein)
- CAALFM_C113060CA (uncharacterized protein)
- CAALFM_C200820WA (uncharacterized protein)
- CAALFM_C206200CA (GTPase)
- CAALFM_C406210CA (RNA-binding GTPase)
- CAALFM_C602230WA (putative GTPase)
- CAALFM_C604450WA (uncharacterized protein)
- CAALFM_C704260WA (ribosome dissociation factor GTPase)
- CAALFM_CR06520CA (Rab family GTPase)
- CAG1 (guanine nucleotide-binding protein subunit alpha)
- CDC10 (septin)
- DNM1 (dynamin-related GTPase)
- EFT2 (elongation factor 2)
- GPA2 (guanine nucleotide-binding protein subunit alpha)
- IFM1 (translation initiation factor 2)
- MEF2 (Mef2p)
- MGM1
- MTG1 (putative GTPase)
- NOG1 (putative GTPase)
- NOG2 (putative GTPase)
- RAS1 (Ras family GTPase)
- RAS2 (Ras2p)
- RHB1 (putative GTPase)
- RIA1 (GTPase)
- RSR1 (Ras family GTPase)
- SNU114 (U5 snRNP GTPase)
- SPR28 (Spr28p)
- SPR3 (septin)
- SRB1 (mannose-1-phosphate guanylyltransferase)
- SRP101 (Signal recognition particle receptor subunit alpha)
- SRP54 (RNA-binding signal recognition particle subunit)
- TUF1 (translation elongation factor Tu)
- VPS1 (dynamin-like GTPase)
- VPS21 (Rab family GTPase)
- YBN5 (Obg-like ATPase)
- YPT1 (Rab family GTPase)
- YPT52 (Rab family GTPase)
- YPT53 (Rab family GTPase)
- YPT7 (Ypt7p)
- YPT72 (Rab family GTPase)

Genes annotated directly: enables, IEA; IBA (14):
TUB2 GEM1 ARF3 TUB4 CAALFM_C504900CA TEM1 MTG2 GTR1 YPT31 RHO2 TUB1 ARF2 CAALFM_C102380CA ARL3

Genes annotated directly: enables, IBA (4):
INT1, RHO3, DRG1, CAALFM_CR03180WA

GO term: GTP binding
Binding to GTP, guanosine triphosphate.
Identifier: GO:0005525
Parent terms: is a guanyl ribonucleotide binding; is a purine ribonucleoside triphosphate binding; is a anion binding
